Klf4 (Kruppel-like transcription factor 4 (gut)) (part 2 of 5)
Mus musculus, TFLink, small- and large-scale evidence

Targets, continued:
Rsl1d1, Hoga1, Golm1, Nol4l, Calr, Mtfmt, Ddx3x, Amacr, Cacybp, Aldh18a1, Slc5a3, Hdgf, Crot, Bag1, Slc1a3, Slc24a3, Azi2, Maob, Kpna4, Fcsk, Mnd1, Tapbp, Hps5, Clps, Mtbp,
Patz1, Rhbdd3, Txndc16, Liph, Grb10, Sh2d7, Primpol, Chst10, Ntaq1, Fam90a1a, Rnf139, Zfp551, Phf24, Lrrtm2, Cux1, Zfp708, Ptn, Mrps12, Ydjc, Cldn15, Abca13, Zc3h12b, Prkar2b, Dctn1, Rgmb,
Apex2, Slc31a2, A630001G21Rik, Cpsf2, Cd302, Ntn4, Polr1d, Camta1, Bard1, Fbxo16, Mettl5, Phactr4, Spred2, Dnaaf3, AI987944, Ugt1a1, Armcx1, Tfip11, Phf20, Itga7, Pot1a, Nars2, Sh2b3, Smim1, Grik4,
Folr2, Tmem102, Prr19, Orc4, Cxcr3, Hdhd5, Ptpn23, Klhdc4, Ppl, Cep152, Tubgcp5, Hoxd3, Uap1l1, Fam169b, Tbc1d23, Gdpgp1, Spin1, Sack1h, Taf6l, Sh3rf1, Rab13, Wdr46, P3h1, Marchf11, Prok1,
Arfip1, Itga8, Ndufaf7, Elfn2, Agfg2, Esf1, Slc67a1, Dgkd, Slc35c1, Wdr19, Pank3, Rad9b, Traj20, Prmt7, Wfdc3, Ramacl, Tmem120a, Pno1, Nr2c2, Vangl1, Elmo1, Slc35b2, Mmp1a, Irf8, Tns1,
Ints14, Serpinb9, Supt16, Cass4, Actg1, Tmem135, Tex52, Or5b123, Usp11, Nr3c2, Zfp558, Dmpk, Mtif2, Sash1, Tmem186, Coprs, Tnrc6a, C8g, Brcc3, Ribc1, Timmdc1, Rnaset2a, Ston2, Fam124a, Rbm8a,
Mllt6, Rabggtb, Fads6, Tmem47, Ints13, Nme3, Xkr5, Mrpl58, Ppp1r14a, Mvd, Bcl7c, Il34, Ei24, Ak6, Klrg2, Tspan10, Dlgap5, Myo1b, Nr5a2, Arfgef1, Rab42, Samm50, Wdr11, Zdhhc5, Or5b112,
Tnks2, Rhov, Neb, Fmnl2, Ern1, Fbxw9, Nup88, Sema3a, Gpr137c, Smap2, Bora, Slc25a33, Ndufa2, Eif2s3y, Marchf9, Mobp, Atad1, Cacna1d, Icmt, L3mbtl3, Jup, Commd2, Uvrag, Scaf8, Il3,
Ada, Ndel1, Ndufb5, Nop58, Mapre1, Kif21b, Adprs, Kif1b, Foxc2, Cd59a, Baalc, Tmeff2, Gsto1, Zfp652, Cbx1, Atp12a, Ogfr, Dcxr, Gpr157, Osmr, Nop9, Fndc1, Calr3, Sel1l3, Or2i1,
Rab7b, Cep135, Map3k9, Pacc1, C2cd3, Il18r1, Mapk8ip2, 2610008E11Rik, Nme1, Zfp628, Galt, C130073F10Rik, Hprt1, Mmp10, Bnc1, Tuba1a, Ankrd46, Itih5, Prpf19, Anxa3, Ttc38, Hsd3b7, Lbhd2, Prex1, Entpd6,
Ptges3l, Krt86, Fstl1, Polr1b, Gramd2a, B4galt5, Disp3, Nyap1, Map2k2, Tbx21, Esr1, Abcb4, Plgrkt, Cradd, Echs1, Exoc6, Atxn1l, Frat1, Zfp839, Rimkla, Cfap157, Krt90, Alcam, Syt5, Hes6,
Nhs, Pclaf, Tgm1, Vps28, Fbxl21, Traj28, Adgrd1, Prr12, Creb3l4, Pmf1, Tor1a, Krt222, Casp8, Plekha8, Chmp4c, Tmpo, Inip, Psmb3, Mdh2, Fbxl6, Fabp9, Derpc, Stum, Elp5, Mab21l2,
Lamc1, Noc2l, Slc37a1, Clint1, Znrf3, Zfp867, Gm9936, Begain, Tspan6, H2ac11, Xrn2, Epha8, Ccdc92, Trappc2, Txnip, Tmem80, Utp23, Pigyl, Hif1an, Otop2, Thnsl2, Zscan22, Mex3c, S100a10, Tomt,
Dph2, Dnaaf1, Scg5, Igfbpl1, Shisal1, Sorcs1, Bet1, Uba3, Zfp619, Acbd3, Qki, Slc38a8, Rtn4r, Ca13, Zmpste24, Flvcr2, Gtf2h4, Cmtm4, 9430015G10Rik, Pitpnb, Apba2, Ranbp17, Cnot3, Coq9, Kat6a,
Dnase1l1, Clec14a, Prdm9, Necab2, Trappc3l, Rapgefl1, Cnot1, Mrps18a, Ssr1, Aph1a, Sbsn, N4bp2l2, Stat6, Sv2b, Snx14, Pam, Taldo1, Mcee, Snx19, Mrpl48, Rdh10, Nfix, Kxd1, Fbxl18, Xkr9,
Cpa1, Hspb6, Ran, Anxa8, Pusl1, Bola3, Abca6, Kremen2, Pcid2, Pdrg1, Trappc2b, Nrm, Nectin2, Tjap1, Etaa1, Cyria, Psmg2, Snx6, Crk, Fabp3, Ppard, Azgp1, 1700008P02Rik, Atp8b5, Hhipl2,
Lama5, Ccdc17, Klhl26, Clec11a, Bmpr2, Haus2, Wdr6, Zfp91, Tbc1d2, Cks2, Qrich2, Usp42, Exosc4, Cpt1c, Praf2, Trappc14, Btg1b, Tmem164, Gucy1a2, Cwc22, Mthfd1, Ercc8, Vwa7, Tsr3, Appl2,
Gins3, Snrpb2, Dpy19l3, F2rl1, Arf6, Slit3, Col6a5, Usp9x, Uck2, Hsh2d, Ip6k3, Paqr3, Nkapd1, Immp2l, Rfxank, Cc2d2a, Prr5l, Tmbim1, Serpina3g, Jakmip2, Ice1, Kctd20, Psapl1, Slc35f5, Fuca1,
Dclre1c, Zfp810, Arid1b, Tra2a, Brk1, Tigd3, Micall1, Cipc, Spdya, Armh1, Zc2hc1c, Krt13, Crabp1, Osbpl10, Tomm40, Pus3, Kcnk7, Sap30bp, Eif4h, Foxd2, Mcrip1, Hs3st3a1, Vps41, Blcap, Rab32,
Zfp688, Cdcp1, Dpy19l4, Mcmbp, Gla, Slc30a1, C1rb, Slc9a5, Gm10113, Ctsw, Caskin1, Ppp2ca, Gins2, Uqcrh, Med18, Ube2g1, Socs7, Prpf38b, Nsd2, Cpxm1, Pcnx3, Ipo4, Arhgdig, Ttyh3, Mt-Cyb,
Alas1, Rap1gds1, Chaf1b, Kcng1, Ighv1-67, Zbtb3, Meiosin, Agpat1, S100a1, Adgrb3, Mars2, Evi2b, 4930550C14Rik, Lrig3, Zhx3, Klhl38, Egln1, Mgme1, Slc29a4, Tff2, Cabp1, Pla2r1, Slc71a2, Prima1, Anp32e,
Zfp296, Cyp2g1, Acads, Tpst1, Twnk, AU018091, Stk11, Ankrd2, Gsn, Sfswap, Nmi, Hsd17b10, Or1j19, Hars1, Fgd6, Or10ad1b, Sp140l2, Slc11a2, Mboat1, Pcyox1l, Sqle, Traf3, Dpy30, Mlh3, Sypl2,
Insm1, Tpra1, Fam149a, E2f2, Tsen15, Prr13, Or10ac1, Suclg2, Aldh1l2, Adrb2, Sack1b, Slc40a1, Dlx3, Prr5, Rnf146, Sec22c, Ubxn11, Kcnc3, Dbh, Ntsr1, Gpx3, Gulp1, Cenpc1, Csf2ra, Nup153,
Orc6, Atp6ap2, Tmprss4, Adamts13, Flywch1, A2m, Rbmxl1, Birc2, Chrac1, Oacyl, Eif2ak1, Rfx4, C130050O18Rik, Trpm1, Scrn2, Rcbtb2, Mcm6, Rpl4, Pold1, Pikfyve, Dock4, Usp48, Cdh26, Pdcd4, Clip4,
Zfyve21, Pkp2, Laptm5, Hadh, Ppp1r12b, Osbpl8, Dsc3, Rrad, Tusc2, Map3k15, Snx9, Trip6, Vbp1, Tmem161a, Malrd1, Ntmt2, Agpat2, Wdtc1, Pou2f1, Ksr2, Rbm4b, Ar, Sox9, Vwce, Kcnj16,
Naa50, Sox15, Cblb, Ccl27a, Ube2a, Tdrd9, Pigu, Bahcc1, Ssx2ip, Pex14, Tbc1d5, Sh2d1b1, Prrt3, Trappc12, Tradd, Ampd2, Cadm1, Abo, Pip4p2, Odaph, Cyb5d2, Gpr87, Ifit3, Cnst, Cd164l2,
Cpsf4, Eef1akmt3, Arrdc1, Ca1, Tbx4, Slco2a1, Gramd2b, Isl2, Txn1, Mtap, Loxl4, Lrrc45, Pomp, Tmprss11e, Mia3, Ndufb10, Ttll9, Qng1, Lgr4, Cat, Crym, Flt1, Sema6d, Sall2, Nt5m,
Atp6v1b2, 4930523C07Rik, Pla2g4b, Zzz3, Mrtfa, Slc7a8, Mgat3, Cmas, Arhgef28, Mettl27, Ncbp2, Spats2, Slfn9, Ctxnd2, Gramd4, Negr1, Cacna1b, Adh6a, Dnajc3, Krt6a, Thap2, Suclg1, Ugt1a6a, Bnip1, Plec,
Baiap3, Setd7, Hspa4, Rexo4, Vwc2, Nedd4, Ache, Mettl15, Stk36, Rpl37, Arih1, Dok4, Htra1, Hivep2, Ereg, Optn, Arhgap27, Otud3, Akain1, Msrb3, Fam171b, Il4, Galnt15, Ddx27, Gm43738,
Nbr1, Mindy3, Galk2, Atp5mk, Plaat5, Gtf3c5, Dnajc5, Clec2h, Fn3k, Cep41, Elf2, Ppp1r11, Gm17387, Prkcd, Hemk1, Olfml2b, Kcnd2, Ripk1, Trmt6, Atp8b3, Cyb5r4, Arpc5, Pgbd5, Eml3, Mtch2,
Kcnj9, Zkscan8, Chtf18, Cfap298, Gem, Marchf8, Pnliprp2, Tbcel, Ddx1, Slc44a3, Mtrr, Inava, Adgra1, Prkar1b, Aifm2, Grk5, Ndufa5, Rnase2a, Ankrd63, Elmod1, Selenoi, Cdk9, Pi4ka, Poglut3, Map3k13,
AW551984, Dennd2c, Acp5, Acer2, Mcm4, Coa3, Cgrrf1, Rab11fip2, Prxl2a, Dffb, Pttg1, Akt3, Sim2, Hmcn2, Spatc1, Slc38a1, Fcgr3, F930015N05Rik, Szrd1, Pigt, Ccdc14, Swap70, Nol3, Igfbp4, Stk24,
Dtx4, Repin1, Slc35a3, Pde1c, Spaca9, Chd2, Lemd1, Mgrn1, Cox5b, P2ry10b, Ppp1r36, Bicc1, Trim14, Ensa, Fgfr2, Kcnmb4, Pex11b, Tfpt, Fmod, Iglv1, Ak7, Cox5a, Pnma8b, Rps6ka2, Lce3d,
Gsdma2, Upb1, Nfatc2ip, Cplx4, Zbtb21, Rorb, Dnajb3, Pbk, Cbl, Zfp334, Trgj2, Oas1h, Pprc1, Tnpo1, Usp54, Aicda, Rpp38, Mpp4, Wnt1, Igkv14-130, Cbfa2t3, Inpp5d, Cgn, Ube2v2, Xirp1,
Csnk1g2, Megf10, Mrps30, Gmppa, Camk2a, Lep, Ddx6, Vrk3, Itpkc, Sestd1, Exog, Actl9, Gcnt3, Matcap1, Nup133, Mettl17, Ddx43, Clic3, Mfsd6l, Efcab11, Gtf3a, Colec10, Ltv1, Zc3h7a, Itgb7,
Mtmr9, Sat2, Slc41a3, Polr1a, Cyp2d26, Sdr16c5, Ptprr, Ebf3, Cdc42se2, Clcc1, Kank2, Col18a1, Rmnd5a, Epdr1, Abca1, Klhl13, Ing5, Trim31, Plat, Efr3b, Zfp281, Scn9a, Mcts1, Psma8, Higd2a,
Tfe3, Stk32b, Snn, H2ac18, Ocrl, Hnf4a, Rpl7, Tctn3, Arl2bp, Aldh1a7, Naaladl1, Ctf1, Racgap1, Irx2, Sh3bp4, Tmem216, Drd1, Ahsa2, Hmgb1, Ebf1, Rbm27, Nmnat2, Pcm1, Stmnd1, Xpnpep1,
Stk26, Amh, Insl3, Pard3, Kbtbd7, Atxn10, Zfp37, Med30, Ptpn6, Acadsb, Pwp1, Aldh1a3, Zdhhc24, Efhc1, Gzmb, Plcz1, Dsg3, Cyp2u1, Pvr, Orai2, Eif3c, Rnf215, Slc38a6, Exosc1, Ppp1r1c,
Adck2, Nr4a3, Mrps22, Ccnc, Castor1, Them5, Matr3, Phf13, Zfp395, Slc4a2, Tfg, Atf7ip2, Tab3, Oga, Lpar2, Bacc1, Magee1, Epha6, Bace2, Tmem115, Mfap1a, Bex2, Sltm, Slc25a53, Tnip2,
Cep164, Rap1b, Muc13, Creb3l2, Cers6, Gm10447, Rpl3l, Rai14, Cep89, Herc6, Bbs1, Hrct1, Ankrd44, Ank3, Tnfaip3, Nploc4, Gcfc2, Spesp1, Wdfy1, Plekhh2, Phf10, Heyl, Ptpn1, Pabpc4, Hs3st2,
Neurl1a, Cald1, Ablim2, Gda, Atp8b2, Prcd, Toe1, Kcnc4, Isoc2a, Phlda2, Bcan, Cep57, Tmem131, Slc45a1, Fhdc1, 1810062G17Rik, Myl3, Fbxo39, Lgalsl, Apcdd1, Dlx6, Rnmt, Susd2, Ttc21b, Fbxo40,
Pdcd5, Trim59, Fech, Bean1, Dpm1, Scx, Cibar1, Rbm44, Bloc1s2, Fgf13, Eloa, Has1, Lrp6, Taf1d, Slc6a9, Cryzl1, Diaph3, Gm11168, Btc, Cetn4, Rnf112, St3gal4, BC048679, Cemip, Bud23,
Golga7b, Thoc3, Zmym4, Hunk, Ptgs2, Runx2, Bltp3b, Mkrn3, Smurf1, Ang2, Fbxo31, Matn4, Cdk5rap3, Glul, Acsm1, Cnih2, Zfp768, Zkscan3, Procr, Lzts3, Ttl, Amz2, Pik3r5, Pde12, Fat1,
Wdr31, Rrm2, Prpf18, Spink6, Ceacam19, Grcc10, Orc1, Dctn4, Dpp3, Mtcp1, Faap100, Paox, Hsph1, Cggbp1, Rasal2, Sipa1l1, Ift25, Bcl7b, Ccdc138, Dnase1l3, Adam2, Hint3, Arhgap10, Acadm, Ankrd13d,
Gm11444, Ptprh, Dnal4, Cyb561a3, Knstrn, Sdf4, Ccdc3, Ret, Endod1, Foxo1, Syne1, Slc9a2, Morc1, Trib1, Cntnap5a, Cul3, Sugp1, Atp2b3, Rimbp3, Atg4d, Braf, Paf1, Vnn1, Fads2, Ush1g,
Irgm1, Agtrap, Mcm10, Pex11a, Iqgap2, Gask1a, Cpq, Trub1, Thoc2l, Nufip1, Cpa4, Flrt1, Slc33a2, Phf12, Nufip2, Rxfp2, Krt80, Nsmce3, Akap8, Syngr2, Rap1a, Shpk, Sox18, Spns1, Zfp27,
Mb21d2, Ppp2r2d, Rsph3a, Irf2bp1, Mmp3, Dolpp1, Gpr174, Rbm39, Sfrp2, Slc22a4, Vps35l, Gipc2, Smg1, Spryd3, Rrm1, Slc3a2, Rabl6, Wdr5b, Or2a54, Arl8b, Kcnk6, Mboat7, Entrep3, Tmem232, Pced1b,
Ube2d1, Dmrt2, Gsta3, Csnk2a1, Nsun2, Mrps15, Elp3, Ccr7, Eapp, Gm7008, Cactin, Mapk4, Rnf185, Dppa2, Cask, Osgep, Arhgap26, Lsm5, Pls1, Ythdf3, Ankfn1, Brd8, Pole, Rnf126, Defb45,
Gpr137b, Aamp, Zdhhc2, Cntnap4, Erlec1, Rufy3, Zfp354c, Fam241b, Ostc, Plekha1, Eif4g2, Cul4a, Tsga10, Fam76a, Tspan4, Sec62, Klf17, Csf3, Figla, Klhdc2, Igf2r, Myo1e, Phc3, Plekhg2, Atp11a,
Mtx1, Chpt1, Gnaz, Myg1, Arg2, Pkhd1, Atf5, Dnmt3b, Coro2b, 4930408O17Rik, Zfp608, Zfyve26, Mlf2, Ly6h, Rwdd4a, Ctsz, Plxnd1, Zfp101, Eln, Rgs4, Vars2, Pfdn2, Tsnaxip1, Cep162, Prl8a8,
Narf, Slco5a1, Prelid3a, Zbtb8a, Med17, Capns1, Ggct, Inafm1, Nusap1, Dtwd2, Ndufc2, Dzank1, Adtrp, Pcnx1, Plekha7, Zfp872, Cep104, Slc27a4, Lacc1, 4931422A03Rik, Zbtb46, Cd38, Hspa1l, Cars1, Ric1,
Or10h5, Ncaph, Ldlr, Steap4, Gatb, Cfap53, Crlf1, Nrbp2, Mrpl51, Ankef1, Gnat1, Arhgef11, Tubb1, Pacs1, Gab1, Stn1, Fam78a, Epha1, Ahrr, Slc16a13, Pla2g15, Ubb, Kat8, Yap1, Moap1,
Efhc2, Slc72a1, N4bp1, Cimap1c, Rnf8, Spata31e2, Slc16a4, Eid1, Agpat4, Cdca8, Calcrl, Appbp2, Cdc42bpg, Slc23a3, Nsun6, Farsa, Akap9, Oasl1, Tmtc2, 1700013G24Rik, Sec24b, Ptgr1, Zfand3, Nkx6-2, E2f3,
Uqcrq, Gas2, Zdhhc9, Odad4, Prpsap1, Cep72, Mpp1, Dhrs7, Dsp, Polb, Ebag9, Mob2, Dctn6, Ccdc42, Pnrc1, Col6a1, Igkv12-46, Cldn3, Thumpd3, Cdk2, Pak4, Strip2, Wbp1, Porcn, Dnah6,
Mkln1, Fam110a, B630019K06Rik, Cdkn1b, Dbp, Ano3, Trav13-1, Pheta1, Yju2, Fancm, Ccr10, Hectd3, Shisa9, Tspan3, Ing2, Dnai7, Cpt1b, Epas1, Slfn2, Spo11, Slc32a1, Polr2c, Mcat, Per2, Crebzf,
Cimip5, Krtap2-22, Cpz, 4933430I17Rik, Mto1, Dedd2, Hoxb13, Rab11fip4, Rabep1, Krr1, Smdt1, Fbxo36, Tubgcp6, Epyc, Sdha, Ptpn9, Rab20, Tcf3, Nell1, Trbv2, Itga1, Sardh, Arhgef4, Capn2, Cln8,
Ass1, Bmx, Zfp90, Mbtps2, Ggt1, Ppp1r26, Itsn2, Vat1, Nop53, Gnat2, Nudt14, Ccdc92b, Cul7, Mink1, Sdk1, Dnali1, Amdhd2, Glb1l2, Ubald2, Gpam, Lypd6, Scamp1, C1rl, 4930503L19Rik, Shmt2,
Fhl2, Tk2, Cdh13, Mob3c, Plek, Atp6v0e2, Pde6a, Tril, Acvr2b, Slc6a19, Arhgap36, Pag1, Fam89a, Slc25a25, Derl1, Paxx, Tmem121b, Madd, Pcdh8, Lzts1, Maip1, Rab3gap2, Slc10a3, Sf3b3, Ndufa3,
Mcur1, Ice2, Cand1, Hs3st5, Prdm8, Arrb2, Tspan18, Map7d3, Slc25a5, Fbxl22, Lamb1, Dnai2, Snrpf, Mturn, Tsc22d2, Ndufaf3, Spata32, Gns, Zbtb17, Prelp, Mcfd2, Krabd3, Ccdc30, Timm21, Podn,
Atf7ip, Trim30d, Ddb1, Ccdc167, Zkscan2, Clcn7, Dcaf8, Rbm11, 5730596B20Rik, Klhl7, Cap2, Rbm15b, Prdm11, Ppp6r3, Rfc4, Tbc1d10c, Tecpr1, Myl12a, Tspan31, Notch4, Chtf8, Cys1, Adam8, Adcy8, Gtf2f1,
Cst3, Diaph1, Fam117a, Gatad2b, Slc25a17, Mef2c, Bcl2l14, Enc1, Cldn18, Sass6, Tprg1l, Scaf1, Trim7, Erc2, Stfa3, Cdca7, Flad1, Npcd, Ankrd34a, Per3, Il1rapl1, Stat5b, Commd5, Abr, Dhx8,
Zfp574, Mrpl43, Slc44a5, Josd2, Tm6sf1, Larp1, Slc60a1, Eps8l3, H2-K1, Helz, Tmem161b, Wdr75, Cstf1, Ccdc50, Pitrm1, Casp7, Epb41l4b, Rps24, Plcxd3, Gid8, Ifi44, Calcoco2, Helq, Thap7, Twist1,
Nat14, Cavin2, Ube2j2, Gm49948, Slc16a2, Eras, Csrp2, Strip1, Man1b1, Mrps16, Rps15, Acsl4, Krt17, Def8, Ghsr, Zfp292, Cct5, Fezf1, Cilk1, Cnot12, Ubap2l, Iqsec1, Tcirg1, Adipor1, Uqcc3,
Ncapg, Dnah7a, Phb2, Tmem42, Tmem88, Ncdn, Bin3, Pdcd2l, Tubb4a, Prkdc, Slc9a1, Tmem106b, Rmnd1, Capn5, Iglc2, Pnrc2, Pcp4, Pgm2, Ly96, Pcnp, Prrc2c, Rps17, Spmip6, Exoc1, Polg,
Inafm2, Dao, Mcc, Gabpa, Dtx3l, Tmem259, Bcl10, Zfyve16, Rnf115, Gpkow, Lrrn2, Ercc6l2, Xdh, Nfxl1, Kcnj4, Rflnb, Rgma, Gm26741, Cacnb1, Dcakd, Rufy2, Dlgap4, Abcd2, Iqsec2, Prl6a1,
Slc22a15, Serpina3n, Tmbim7, Slc25a40, Acy1, Inhba, Dhrs11, Ust, Frrs1, Mast4, Rab33b, Lrrc42, Mat2a, Fam181b, Triqk, Lgals8, Cacna2d3, Gata3os, Pkm, Vnn3, Adam5, Slc6a17, Foxd1, Il17rd, Akr1c14,
Naa60, Ppdpf, Malt1, Syt3, Or10v9, Vma12, Rbm17, Nudt4, Smc6, Peg10, Slc7a2, Trp53i13, Thap11, Flcn, Faah, Usp3, Ss18l1, Ttll4, Tle6, Dok5, Nap1l2, Fam178b, Gde1, Pnoc, Tacc3,
Alox12b, Zc3h7b, Nub1, Nradd, Enpp5, Or10aa1, Prdm10, Abhd12, Pus10, Garin3, Fzr1, Naga, Tlcd3b, Nek7, Trmt1l, Atp5mc3, Mrpl19, Setd3, Mrpl20, Atg101, Insyn2a, Fig4, F2r, Slc25a30, Hmg20b,
Apeh, Kcnn4, Clip2, Rock2, Dek, Rtel1, Calb1, Zfp68, Smad6, Ssrp1, Atp5po, Gm20547, Pla2g5, Pik3ap1, Gm15446, Sos1, Bivm, Grem1, Rprd1a, Enpp1, Atraid, Cnnm4, A730018C14Rik, Icosl, Rad51,
Pradc1, Lama3, Saraf, Gabrp, Rtn2, Arid3b, Mrm1, Golt1a, Pfn4, Ddr1, Muc5ac, 1700064H15Rik, Otub1, Ppbp, Nkx3-2, Srgap1, Bloc1s1, Dennd1b, 1700069L16Rik, Spopfm1, Clta, Glud1, Ccdc102a, Kyat1, Vps13d,
Sinhcaf, Nabp1, Hcfc2, Trex2, Kdm1a, Timd2, Slc17a6, Emc2, Nudc, Ube2e1, Phgr1, Snx5, Psmd6, Pced1a, Lig3, Pde4d, Apoe, Armcx5, Mrpl22, Ccno, Hbq1a, Vmn2r74, Cbx4, AI182371, Cd28,
Smim3, Dnttip2, Cbx8, Nebl, Lsm7, Ift52, Ldaf1, Accs, Lrrk1, Capn1, Lrrc49, Cecr2, Ano8, Glyat, Tpd52l2, Yy1, Hoxb6, Wtip, Rin3, Tstd3, Snx33, Plekhb2, Pclo, Msh5, Tmx3,
Duoxa1, Pax6, Stxbp2, Klhdc8b, Samd10, Xrra1, Gpc5, Plekhg3, Spsb1, Smpd1, Aaas, Ndufs6, Tmem87a, Scg3, H2ac21, Tmem243, Prpf31, Glrx3, Pura, Stbd1, Pgp, Ppie, Efcab10, Il11ra1, Arhgef25,
Epn1, Tmprss5, Fbxo5, Prpsap2, Prame62, Chmp7, Tmem131l, Mphosph6, Syt11, Sec22b, Ascc3, C1s1, Nfs1, Ptpa, Cast, Meis3, St3gal2, Gm21981, Lrrc14b, Krtap9-21, Ppp5c, Rps9, Phgdh, Fam169a, Anapc15,
Anks3, Krtap9-22, Sort1, Pde4b, Slc2a8, Stpg1, Stx12, Cox5b-ps, Plekhm2, Ptges3, Clec12a, Etnppl, Plod2, Donson, Hdc, Spast, Igsf8, Secisbp2l, Cfap210, Zic3, Sdcbp2, Fdxr, Cyp4f16, Smim12, Lyg1,
Tusc3, Itpr2, Tpt1, Prkd1, Or5ac25, Prss35, Cnn3, Mterf3, Gm10643, Ankrd13c, Flvcr1, Fxr2, Mbnl3, Hps1, Anapc13, Cotl1, Patl2, Epn2, Ovca2, Eps15, Galnt3, Hax1, Upk3bl, Ttc9, Kmt5a,
Dcun1d1, Klhl20, Spata2l, Zfp938, Bcat1, Adck1, Eif4e1b, Ncapd2, Eid2, Gpr68, Rfx2, Axin2, Clvs2, Ttll8, Trbj2-7, Usp14, Mmachc, 1700056E22Rik, Piga, Gm6034, Tlr6, Khsrp, Laptm4b, Or7e175, Pax7,
Wwp2, Tapbpl, Myo1d, Hnrnpll, D930048N14Rik, Lpcat3, Pxmp4, E2f5, Faap24, Gpr149, Arfip2, 4930442H23Rik, Agrn, Psmc3ip, Fbxo33, Snx32, Slc35d2, Arl3, A630023A22Rik, Gmppb, Tmem144, St18, Krtap4-24, Mark3, Sdk2,
Ssu2, Smpdl3a, Desi2, Gkn1, Lgals1, Nadk, Slc22a23, Arnt, Heatr5b, Efr3a, Mall, Pgk1, Ppp2r3a, Calb2, Tnc, Dhrs4, Csdc2, Vcam1, Osr2, Sec61b, Atg5lrt, Endou, Zfhx2, Wdr36, Fbxw10,
Tgds, Dusp10, Ash1l, Hipk4, Rps6ka1, C2cd5, Tmem140, Cct2, Nkx2-6, Rcn2, Ids, Prune1, Btg1, Dffa, Mospd2, Wdhd1, Kctd15, Pop5, Tle5, Hnrnpa3, Srprb, Zfp82, Chrna4, Dand5, Ppp2r5a,
Ehbp1, Ano4, Tomm70a, Rab3gap1, Rfx3, Cbr3, Nr2e1, Rprd2, Tmem116, Thsd4, Fam221a, Map4k3, Npm3, Tars2, Cpsf4l, Pou3f2, Dbi, Tango6, Rpgrip1l, Adcy2, Cyb5r1, Leo1, Glt8d2, Mgarp, Kctd6,
Prim2, Lbr, Cxcr6, Rdh12, Appl1, G2e3, Fxr1, Gm20458, Vmp1, Zfp111, Sar1a, A930009A15Rik, Fkbp7, Gpx2, Terf2, Xpnpep2, Fabp5, Bmp2k, Tcp11l2, Rcc1l, Hoxd4, Plscr1, Zfp696, Fdxacb1, Wdr27,
Myo5b, Snx25, Pappa, Cuedc1, Mex3d, Gng11, Nfkb2, Ncf1, Ttll13, Hs2st1, Tax1bp3, Hmgxb3, Lta4h, Prkab2, Phxr4, Zfp943, Tigd5, Eif1ad10, U2af1l4, Pcgf1, Tdrd7, Kdm5d, Ecscr, Spsb3, Ndufs4,
Fbxo11, Ralgapb, Susd3, Ctr9, Snrpb, C2cd4a, Atad3a, Atp5mj, Rpl26, Noxo1, Carm1, Atad5, Tspan33, Riiad1, Ms4a18, Slx1b, Tmc6, Mal2, Fgfr1op2, Ermard, Med13l, Rhcg, Slc38a5, Tead2, Sipa1,
Mllt11, Ehd4, Bms1, Or4a15, Exoc6b, Zfp64, Kank3, Adamtsl5, Pelo, Atp5mc2, Men1, Ntn3, Dab2ip, Sae1, Prxl2b, Nsrp1, Popdc3, Zfp706, Ppp6r1, Ttpal, Adgrg2, Ippk, Spty2d1, Vmac, Rce1,
Gm14325, Dus2, Tox2, Npb, Scnm1, Dck, Sh2d4a, Rpa3, Slc52a3, Foxh1, Gdap1l1, Mrpl28, Xbp1, Tex9, Lrp10, Nkx2-4, Capstert, Gdap1, Nrde2, Abcg2, Esyt1, Wnt9a, Pdap1, Fmo1, Alkbh4,
Gatc, Hoxd13, Aktip, Zfp438, Mfap2, Krtap7-1, Gm20403, Dgat1, Hdlbp, Srsf4, Eno1, Zfp566, Tubb6, Abca14, Hook1, Serpinb10, Cdh2, Ggcx, Iqank1, Mospd3, Meig1, Pdia2, Pip5k1c, Tmprss11g, Snrnp200,
Mcoln1, Zfp947, Eogt, Plekhf2, Uqcc1, Smcr8, Xrcc1, Rnpepl1, Cep192, Tent4a, Cog7, Mrpl12, Fth1, Gbp11, Unc5cl, Ints5, Nedd1, Amy1, Nipa2, Onecut2, Faf2, Nck2, Nbea, Rora, Cblc,
Il1rn, Slc43a3, Tex24, Ccdc40, Cacng2, Sgsm3, Sema4b, Rapgef4, St6galnac2, Chd7, Cpne4, Fastkd1, Nedd4l, Ikzf5, Cfap221, Atp13a1, Mrpl17, Zfp57, Urm1, Ppcdc, Zscan2, Itpr1, Nop16, Hipk3, Sra1,
Pogk, Mapk15, Zkscan17, Or4a39, Ankrd42, Sdf2l1, Fbxo32, Coxfa4, Grm1, Zfp341, Rgs19, Sp100, Odad1, Iars1, Zfp937, Ddx21, Heatr6, Pstpip2, Zfp300, Flot1, Grk2, Rhou, Abhd16b, Zfp715, Grin2c,
Rcan1, Zdhhc12, Arhgap19, Ehd1, Prkaca, Atl2, Phyhipl, Cdrt4, Tlr3, Plcd4, Cdk4, Dact2, Kpna6, Rnf4, Hspbap1, Bdkrb2, Trmt2a, Nt5c2, Rnf207, Cdc123, Zfp612, Cfap263, Klhl10, Pm20d1, Elavl4,
Mov10l1, Col4a1, Pygl, Nsa2, Gtpbp2, Tmt1a, Arl1, Rcan2, Kcnq2, Fam187a, Myo3b, E2f6, Pde1a, Rab26, Lpar3, Zfp120, Traj32, Lrrc41, Prss48, Dhps, Sema3b, Rasl11b, Snx2, Drd4, Phf14,
Dpep1, Eif3k, Polr2e, Slc3a1, Mtfr1, Zfp691, Ttbk2, Tmem143, Micu1, Pla2g4d, Ttc39c, Mpg, Slc12a9, Rp2, Ankrd54, Mrpl57, Cd164, Zscan10, Slc38a3, Arpc1b, Ccdc121, Uimc1, Galnt17, Dmrtc2, Gbx1,
Hars2, Kcnrg, BC016579, Zfp182, Nemp2, Lst1, Fkbp3, Or8b12b, Cd2ap, Zfp946, Zfp866, Kdm6a, Elk3, Itpka, Tmem260, Snrpc, Kif7, Adra2b, Vma22, Fam120b, Fut7, Pip4k2b, Mydgf, Ankfy1, D430041D05Rik,
Pkp4, Gck, Mamdc4, Ccnb2, Tpm4, Tex15, Igsf11, Lyst, Cwf19l1, Pigr, Brat1, Gpbp1, Lpcat2, Tec, Atp2a2, Gprasp3, Ctso, Ctdsp1, Cox4i1, Aifm1, Slc25a45, Ube2q2, Grm6, Pomk, Gm9955,
Ube2e2, Dtx1, Fzd9, Cbx5, 2310009B15Rik, Cd9, Tbc1d1, Git1, Pgap3, Wwox, Ppfia4, Lhx5, Slc23a2, Tab2, Rsph1, Arfgap3, Pabpc1, Gal3st1, Lipe, Rsu1, Gstm1, Kifap3, Ppm1d, Ppfibp2, Ranbp2,
Rpp40, Napsa, Micu2, Mfsd1, Hemk2, Crct1, Cfap47, Blzf1, Traj21, Cdip1, Lpin1, Wdr17, Erp29, Tfap4, Gtf2h3, Cyhr1, Uso1, Mpzl3, Dynlt1, Ms4a3, 4933406P04Rik, Prss12, Fbxo47, Prop1, Cap1,
C1qtnf1, Ntn1, Kctd5, Cutc, Ypel5, Cxcl1, Lama2, Tbc1d4, Adora1, Atp11c, Cdyl, Dennd4c, Ephb6, Hoxd10, Clcnkb, Cxcl3, Dusp8, Hira, Uevld, Ccn3, Gpr75, Kcmf1, Zfp60, Zbed3, Bnip3l,
Dtwd1, Zswim5, Tmem33, Jtb, Gm42674, Cd3g, Cbr4, 2310034G01Rik, Sp4, Sh3bgrl3, Gys1, Rras, Bicral, Kdsr, Tnks, Maoa, Kera, Ift70a1, Mfap3l, Tmem177, Spred1, Tex30, 9130213A22Rik, Upk3b, Rfesd,
Thsd1, Kcnq1, Atp9a, Gm527, Ciapin1, Ep300, Yae1d1, Ank2, Sumo3, Alox12, Mknk2, Card14, Erlin2, Trabd, Cd40, Lrrc34, Knl1, Asgr1, Dnaaf10, Vps26b, Echdc2, Gpbar1, Slc25a43, Tmc3, Eno2,
Zfp119b, Enah, Prdx5, Snrnp70, Klhl14, Tcf7, Nmral1, Stap1, C1ql1, Syt8, Dlx2, Lancl2, Myl6b, S100a4, Clba1, Lmbrd2, Nacc2, Srcin1, Lactb2, Strc, Zbed4, Dcps, Med24, 4931429L15Rik, Ebna1bp2,
Jag1, Ubqln1, Ptpro, Prodh2, Lrrc20, Prmt6, Lmntd2, Igfbp5, Zfp974, Jak2, Gsto2, Zc3hav1, Unc13a, Cul4b, Eif2ak2, Nol6, Iqcc, Cntn6, A730061H03Rik, Pla2g4f, Vps8, Ryr2, Fdps, Shoc2, Prox1,
Fbxl7, Frat2, Tceal9, Teddm1a, Fabp6, Rab5b, Csnk2b, Mitd1, Hoxc6, Traj52, Dusp6, Aatf, Dtx3, Rmp64, Tut1, Sowahd, Plekhm3, Npbwr1, Trpm2, Med7, Cyp17a1, Rngtt, Sgpl1, Rabl3, Cercam,
Zfp110, Txnl4b, Nqo1, Id2, Nhp2, Dusp5, Cystm1, Nscme3l, Rad23b, Zfp397, Fam3c, Dhrs13, Mylpf, Sgpp1, Tmt1b, Erc1, Dbf4, Rnasel, Sesn3, Pmp22, Vangl2, Ankrd16, Rars2, Mamld1, Snapc1,
Osbpl5, Nop56, Atxn1, Ndrg1, Isl1, Cdc42ep5, Slc34a2, Rtn4ip1, Uchl1, Dagla, Slc22a7, Tmod4, Pkia, Ddx3y, Tmco1, Actn3, Zc4h2, Krt78, Atp6v1f, Ctnna3, Tnfrsf26, Igbp1, Hexim2, Cenpx, Sco1,
Aig1, Rps15a, Plch1, Medag, Cyp51, Rxylt1, Pbld2, Fkbp15, Cpox, Dipk2a, Ppp1r1b, Aire, Mau2, Kdm4d, Sema3e, Zc3h3, Ubqln2, Ighmbp2, Or2t35, Cdc42ep2, Tubg2, Ranbp6, Tbc1d25, Fgd1, Ap2s1,
Clpp, Slc44a2, Rab37, Rufy1, Slco1a5, Igf1, Ppp3r1, Ptrh2, Nit2, Iah1, Or5b95, Ppp1r15a, Rps23rg1, Rgs14, Pals2, Zfp61, Sec14l2, Ocln, Rrs1, Phax, Carf, Pik3ip1, Cryz, Cdc26, Crim1,
Pecr, Cyp26a1, Pou2f2, Hgs, Vti1a, Med11, C1qtnf5, Mrgbp, Tmem114, Lrrc8c, Sfi1, Zfp874a, Trpv2, Atp6v0d1, Hip1r, Mt1, Pja2, Fa2h, Dmwd, Sik3, Ccnb1ip1, Or51g2, Stx18, Fut1, Rasef,
Apold1, Hrc, Fam220a, Plcl1, Skic3, Onecut3, Tal1, Maff, Strit1, Tfdp1, Mgp, Lrpprc, Srgap3, Kifbp, Tssk3, Cfap46, Flnc, Ube2b, 2200002J24Rik, Grik2, Qsox1, Havcr2, Sbno2, Mical3, Oaz3,
Tk1, Pithd1, Olig2, Fam135b, Trim45, Coch, Suox, Adgb, Ccdc34, Dph1, Klc2, Ccdc93, Etnk1, Mynn, Rabgap1, Dnajc17, Fndc11, Gba2, Zfp493, Il1rap, Pax8, Tnfrsf14, Mei1, Tsacc, Kbtbd4,
Fam133b, Or8b55, Srbd1, Pms2, Tmem171, Icam2, Srr, Lce1a1, Rad52, Ca14, Plpp5, Crb3, Gm5941, Ap2a2, Uroc1, Foxp2, Churc1, Apbb2, Spmip7, Gnl1, Sgce, Slc26a7, Mix23, Serf2, Sirt1,
Arb2a, Dnajc10, Ttc1, Sycp2, Coa4, Tmem41a, Dstn, Ccne2, Gscdt, Lcn5, Ddx55, Ccdc120, Smg7, Prl2c3, Zfr, Vezt, Trem2, Nucks1, Phldb2, Impg1, Rab15, Hhatl, Cstf2t, Stk32c, Grb7,
Ncam2, Kcnc2, Afg2a, Dbt, Tmprss12, Nup54, 2310033P09Rik, Cnnm2, Eif2ak3, Taz, Lin28a, Zcchc18, Amigo3, Neurod4, Rims2, Apbb1ip, Hspa12b, Vav1, Casp14, Tmem129, Cyp4v3, Fbp1, Stab1, Adamts8, Enpp4,
Itpa, Rab3c, Slc5a6, Slc38a4, Rapgef3, Gprc5a, Natd1, Taok2, Rbm41, Tsen2, Lipc, Ttc32, Ist1, Prg4, Gnpat, Srpk1, Ebpl, Kalrn, Dennd3, Hand1, Lcorl, Naa35, Tg, Myc, Crybg1,
Prps1, Tmem86a, Tarbp2, Zfp444, Hbq1b, Ticrr, Tmcc3, Aplnr, Anp32b, Rilpl2, Rpl30, Rac1, Ublcp1, Mon2, 1500011B03Rik, Pnpt1, Zfp592, Pqbp1, Rasl2-9, Ighv8-2, Piezo2, Ntan1, Iqch, Phf20l1, Shisa8,
Loxl3, Bop1, Inpp5a, Rictor, Cd300lb, Htra3, Gm3604, Gmeb1, Bola1, Impa1, Timm8a1, Fat4, Mrpl35, Ccdc106, Pttg1ip, Ddias, Tal2, Mettl25, Hspb1, Prpf3, Hcst, Itpr3, Pdia5, Ldha, Snx16,
Mettl25b, Wipf2, Ap4m1, Npl, Kansl1l, Sidt1, Pcgf6, Col11a2, Abce1, Pak3, Foxj3, Tmem98, Ak2, Ddx17, Mak, Fam110c, Cav1, Cobl, Parm1, Gnaq, Rangap1, Tnfaip1, Ccdc107, Trim46, Srsf3,
Frem1, Serpina3i, Rfc2, Dnajc15, Crygf, Ccdc85b, Ephb4, Ercc1, Cdh4, Odc1, Dpysl3, Map3k5, Tcerg1, Ciao1, Mad2l2, Rbsn, Rgs7, Ca8, Esx1, Pdzd9, Gm28047, Tlx3, Zfp207, Mylip, Capn7,
Dmtn, Taf15, Mr1, Hacd2, Acy3, Ttc28, Mpi, Stard3nl, Methig1, Atxn7l3b, Coq3, Dnajc25, Cflar, Cybc1, Smyd5, Zhx1, Jmjd7, Cds1, Iscu, Tst, Cldn4, Slbp, Tenm4, Adam19, Mid2,
Ring1, Bcas1, Taf4b, Mcrs1, Trmt9b, Pdf, Gorab, Ncoa6, Cacna2d2, Hoxa7, Arhgef33, Kazald1, Acoxl, Cd180, Pomgnt2, Skic2, Nudt12, Ric3, Arhgef38, Tnfrsf12a, Aoc3, Dcaf13, Tnni2, Fras1, Rab6b,
Cyp27b1, Alpk3, Slc39a10, Fam76b, Psma7, Asb15, Zfp879, Cgref1, Abracl, Klhl29, Bin1, Gjb3, Myct1, Klhl17, Fkbp9, Cldn12, Rnf149, Tdrkh, Pdss1, 6430548M08Rik, Rex1bd, Ikbke, Dnajb11, Gm6871, Cdk14,
Kctd2, Eef1akmt1, Slc7a7, Ldhb, Mocos, Syt1, Phlda3, 4930544D05Rik, Lars2, Prpf40b, Trim23, Tm4sf1, Slc4a7, Nipal2, Trim6, Cmtm7, Slc35a1, Sdc2, Lmbr1l, Hlcs, Sgk3, Mro, Gphn, Akr7a5, Lrsam1,
Rnf150, Abcb9, Cryba4, Stard5, Mcl1, Itga11, Lrrc28, Isg20l2, Tmub1, Wdcp, Tceanc2, Ndufb6, Gng7, Rassf10, Sertad4, Ccdc148, Cdk5rap2, Vps13b, Yif1b, Usf1, Foxj1, Zfp458, Snhg11, H2ac8, Filip1,
Lamtor1, Sprr2b, Ralgapa2, E2f4, Atp2c1, Cdca2, Pdlim5, Sema6c, Nkx2-3, Sox14, Prorp, L3hypdh, Eef2, Dab1, Zc3h10, Tnfrsf11a, Aurkb, Zfp217, Mbtd1, Plcxd1, Tnfsfm13, D17H6S53E, Nrarp, Zfp653, Naa12,
Spcs3, Irf1, Sh2b1, Pla2g2d, Frs3, Mslnl, Ndufv1, Zdhhc4, Cfdp1, Hace1, Eaf1, Fiz1, Tmem253, Msmb, Ift88, Ganc, Hmg20a, Gm42688, Cog6, Fst, Ndn, Ramp2, Uggt1, Mrpl32, Mxra8
